# HR (HR lysine demethylase and nuclear receptor corepressor)

Organism: Homo sapiens
Source: TFLink, small-scale evidence

Targets (1):
- OLR1 (oxidized low density lipoprotein receptor 1): inferred by curator [TRRUST]; PMID 29087512, 20881612
